PD004265
Homo sapiens, Probes & Drugs

Targets (4):
- ADRA2A (adrenoceptor alpha 2A): biochemical pActivity 5.2
- ADRA2B (adrenoceptor alpha 2B): biochemical pActivity 5.2
- ADRA2C (adrenoceptor alpha 2C): biochemical pActivity 5.2
- PNMT (phenylethanolamine N-methyltransferase): biochemical pActivity 7.78
